VPS11-related autosomal recessive hypomyelinating leukodystrophy ORPHA:466934
Homo sapiens, Enrichr library Orphanet Augmented 2021

Set type: genes associated with a disease
Resource: http://www.orphadata.org/

Genes (101):
- CNPPD1 (cyclin Pas1/PHO80 domain containing 1)
- WWP2 (WW domain containing E3 ubiquitin protein ligase 2)
- CYB561D1 (cytochrome b561 family member D1)
- TPP1 (tripeptidyl peptidase 1)
- PCIF1 (phosphorylated CTD interacting factor 1)
- GIT2 (GIT ArfGAP 2)
- NAGK (N-acetylglucosamine kinase)
- ZSWIM8 (zinc finger SWIM-type containing 8)
- YJU2B (YJU2 splicing factor homolog B)
- PBXIP1 (PBX homeobox interacting protein 1)
- PLEKHM1P1 (pleckstrin homology and RUN domain containing M1 pseudogene 1)
- USP20 (ubiquitin specific peptidase 20)
- TANGO2 (transport and golgi organization 2 homolog)
- RETREG2 (reticulophagy regulator family member 2)
- MTMR3 (myotubularin related protein 3)
- DAZAP2 (DAZ associated protein 2)
- SLC9A8 (solute carrier family 9 member A8)
- UBA7 (ubiquitin like modifier activating enzyme 7)
- MARF1 (meiosis regulator and mRNA stability factor 1)
- CLK3 (CDC like kinase 3)
- VPS11 (VPS11 core subunit of CORVET and HOPS complexes)
- CYTH4 (cytohesin 4)
- PTK2B (protein tyrosine kinase 2 beta)
- MYO1F (myosin IF)
- KCNAB2 (potassium voltage-gated channel subfamily A regulatory beta subunit 2)
- RASA4CP (RAS p21 protein activator 4C, pseudogene)
- GGA3 (golgi associated, gamma adaptin ear containing, ARF binding protein 3)
- C2CD2L (C2CD2 like)
- SIDT2 (SID1 transmembrane family member 2)
- ZFYVE1 (zinc finger FYVE-type containing 1)
- PHF1 (PHD finger protein 1)
- CALCOCO1 (calcium binding and coiled-coil domain 1)
- SLC25A28 (solute carrier family 25 member 28)
- SUSD6 (sushi domain containing 6)
- CYTH1 (cytohesin 1)
- DBNL (drebrin like)
- MAU2 (MAU2 sister chromatid cohesion factor)
- CRY2 (cryptochrome circadian regulator 2)
- CORO7 (coronin 7)
- APOBR (apolipoprotein B receptor)
- STK10 (serine/threonine kinase 10)
- IL17RA (interleukin 17 receptor A)
- TMC8 (transmembrane channel like 8)
- WDR37 (WD repeat domain 37)
- ARHGAP30 (Rho GTPase activating protein 30)
- NECAP2 (NECAP endocytosis associated 2)
- DNAH1 (dynein axonemal heavy chain 1)
- IL16 (interleukin 16)
- EZH1 (enhancer of zeste 1 polycomb repressive complex 2 subunit)
- TMUB2 (transmembrane and ubiquitin like domain containing 2)
- ABTB1 (ankyrin repeat and BTB domain containing 1)
- LRCH4 (leucine rich repeats and calponin homology domain containing 4)
- ELMO2 (engulfment and cell motility 2)
- MOB3A (MOB kinase activator 3A)
- PIK3IP1 (phosphoinositide-3-kinase interacting protein 1)
- SUN2 (Sad1 and UNC84 domain containing 2)
- NDST2 (N-deacetylase and N-sulfotransferase 2)
- GSTK1 (glutathione S-transferase kappa 1)
- ZNF862 (zinc finger protein 862)
- WAS (WASP actin nucleation promoting factor)
- PI4KB (phosphatidylinositol 4-kinase beta)
- ARAP1 (ArfGAP with RhoGAP domain, ankyrin repeat and PH domain 1)
- ZNF335 (zinc finger protein 335)
- FKBP15 (FKBP prolyl isomerase family member 15)
- SNX29 (sorting nexin 29)
- HPS1 (HPS1 biogenesis of lysosomal organelles complex 3 subunit 1)
- ARFGAP2 (ARF GTPase activating protein 2)
- MAST3 (microtubule associated serine/threonine kinase 3)
- FMNL1 (formin like 1)
- ANKRD13D (ankyrin repeat domain 13D)
- ATP6V0D1 (ATPase H+ transporting V0 subunit d1)
- FERMT3 (FERM domain containing kindlin 3)
- YY1AP1 (YY1 associated protein 1)
- ARRDC2 (arrestin domain containing 2)
- ATG16L2 (autophagy related 16 like 2)
- PARP10 (poly(ADP-ribose) polymerase family member 10)
- TOM1 (target of myb1 membrane trafficking protein)
- LAPTM5 (lysosomal protein transmembrane 5)
- GRK2 (G protein-coupled receptor kinase 2)
- MTMR14 (myotubularin related protein 14)
- RUBCN (rubicon autophagy regulator)
- ABHD16A (abhydrolase domain containing 16A, phospholipase)
- SELPLG (selectin P ligand)
- USP4 (ubiquitin specific peptidase 4)
- CCDC159 (coiled-coil domain containing 159)
- ARHGEF1 (Rho guanine nucleotide exchange factor 1)
- ATG13 (autophagy related 13)
- PPM1M (protein phosphatase, Mg2+/Mn2+ dependent 1M)
- IRF9 (interferon regulatory factor 9)
- SLC8B1 (solute carrier family 8 member B1)
- NXF1 (nuclear RNA export factor 1)
- CUL9 (cullin 9)
- TAPBPL (TAP binding protein like)
- SMAP2 (small ArfGAP2)
- VPS39 (VPS39 subunit of HOPS complex)
- MAN2B1 (mannosidase alpha class 2B member 1)
- INPP5K (inositol polyphosphate-5-phosphatase K)
- MAN2B2 (mannosidase alpha class 2B member 2)
- PLEKHM1 (pleckstrin homology and RUN domain containing M1)
- CHKB (choline kinase beta)
- GNPTG (N-acetylglucosamine-1-phosphate transferase subunit gamma)
